Organism: Rattus norvegicus
Source: Gene Ontology annotations
Aspect: biological process
Evidence codes: IEA electronic annotation; ISO sequence orthology; ISS sequence or structural similarity

Genes annotated directly (4):
- Cd300a (Cd300a molecule): involved in, ISO
- Enpp3 (ectonucleotide pyrophosphatase/phosphodiesterase 3): involved in, ISS; ISO
- Fer (FER tyrosine kinase): involved in, ISS; IEA; ISO
- Ptpn6 (protein tyrosine phosphatase, non-receptor type 6): involved in, ISO

GO term: negative regulation of mast cell activation involved in immune response
Any process that stops, prevents, or reduces the frequency, rate, or extent of mast cell activation as part of an immune response.
Identifier: GO:0033007
Parent terms: is a negative regulation of immune effector process; is a negative regulation of mast cell activation; is a negative regulation of immune response
Regulates: negatively regulates mast cell activation involved in immune response
